Transcription factor: Tcf4 (transcription factor 4)
Species: Rattus norvegicus
Database: TransmiR v3, literature

Activated microRNAs (1):
- rno-mir-872: neural stem cells, ChIP, Luciferase reporter assay; PMID 36607643
